Organism: Rattus norvegicus
Source: Gene Ontology annotations
Aspect: biological process
Evidence codes: ISS sequence or structural similarity

Genes annotated directly (2):
- Cfap20 (cilia and flagella associated protein 20): involved in, ISS
- Cep41 (centrosomal protein 41): involved in, ISS

GO term: protein polyglutamylation
The addition of one or more alpha-linked glutamyl units to the gamma carboxyl group of peptidyl-glutamic acid.
Identifier: GO:0018095
Parent terms: is a peptidyl-glutamic acid modification
